# AC018766.6

Organism: Homo sapiens
Source: miEAA, NPInter mature

microRNAs (54):
hsa-miR-502-5p hsa-miR-330-3p hsa-miR-143-3p hsa-miR-6504-3p hsa-miR-6884-5p hsa-miR-6088 hsa-miR-423-5p hsa-miR-384 hsa-miR-4770 hsa-miR-28-3p hsa-miR-138-2-3p hsa-miR-34a-3p hsa-miR-29b-2-5p hsa-miR-299-3p hsa-miR-125a-3p hsa-miR-4458 hsa-miR-335-3p hsa-miR-486-3p hsa-miR-1197 hsa-miR-31-5p hsa-miR-29a-5p hsa-miR-149-3p hsa-miR-219a-5p hsa-miR-490-3p hsa-miR-22-3p
hsa-miR-4782-5p hsa-miR-3184-3p hsa-miR-708-3p hsa-miR-9-5p hsa-miR-326 hsa-miR-431-5p hsa-miR-491-3p hsa-miR-4319 hsa-miR-134-5p hsa-miR-3118 hsa-miR-1249-3p hsa-miR-382-5p hsa-miR-346 hsa-miR-760 hsa-miR-3139 hsa-miR-4500 hsa-miR-665 hsa-miR-125b-5p hsa-miR-338-3p hsa-miR-744-3p hsa-miR-3064-3p hsa-miR-370-3p hsa-miR-452-3p hsa-miR-520f-3p hsa-miR-196b-3p
hsa-miR-3529-5p hsa-miR-615-3p hsa-miR-485-3p hsa-miR-296-3p
